purine nucleotide import into lysosome
Mus musculus, Gene Ontology annotations

The directed import of purine nucleotide from the cytosol, across the lysosomal membrane, into the lysosome.

Identifier: GO:0141013
Parent terms: is a lysosomal transport; is a vacuolar transmembrane transport; is a purine-containing compound transmembrane transport
Aspect: biological process
Evidence codes: IDA direct assay; IMP mutant phenotype

Genes annotated directly (1):
- Slc17a9 (solute carrier family 17, member 9): involved in, IDA PMID:23876310; IMP PMID:24962569; IDA PMID:27477609
